Therapeutic Target Database, clinical trial target

Drugs by highest clinical status
Phase 2: Flezelastine (modulator)


Target: IL-1 synthesis/release (IL-1 synth/rele)
